Organism: Dictyostelium discoideum
Source: Gene Ontology annotations
Aspect: biological process
Evidence codes: IMP mutant phenotype

Genes annotated directly (1):
- rrpC (RNA-directed RNA polymerase): acts upstream of or within, IMP PMID:24369430

GO term: 3' transitive RNA interference
An RNA interference where the silencing signal spreads 3' along the target mRNA, outside of the initial target sequence. Typically involves the formation of secondary siRNAs formed when the initial mRNA target sequence functions as a template for 5' to 3' synthesis of new dsRNA.
Identifier: GO:1990515
Parent terms: is a transitive RNA interference
